Gene set: PMC6025962-elife-27157-fig9-data1.xlsx-2-fold up-Symbol
Species: Homo sapiens
Database: Enrichr library Rummagene signatures
Study: PMC6025962
Set type: gene sets mined from supplementary tables of open-access papers
Resource: https://rummagene.com/

Labelled up (37):
- BCAM (basal cell adhesion molecule (Lutheran blood group))
- CLU (clusterin)
- CSF2RB (colony stimulating factor 2 receptor subunit beta)
- DLG2 (discs large MAGUK scaffold protein 2)
- ESAM (endothelial cell adhesion molecule)
- F11R (F11 receptor)
- F5 (coagulation factor V)
- FGD5 (FYVE, RhoGEF and PH domain containing 5)
- FGFR1 (fibroblast growth factor receptor 1)
- FHDC1 (FH2 domain containing 1)
- FHL1 (four and a half LIM domains 1)
- GIMAP5 (GTPase, IMAP family member 5)
- HDX (highly divergent homeobox)
- IGSF10 (immunoglobulin superfamily member 10)
- IKZF4 (IKAROS family zinc finger 4)
- IRF6 (interferon regulatory factor 6)
- KDR (kinase insert domain receptor)
- LAMB2 (laminin subunit beta 2)
- LDHD (lactate dehydrogenase D)
- LSR (lipolysis stimulated lipoprotein receptor)
- MAGED1 (MAGE family member D1)
- PDE9A (phosphodiesterase 9A)
- PLEKHG1 (pleckstrin homology and RhoGEF domain containing G1)
- PLEKHH1 (pleckstrin homology, MyTH4 and FERM domain containing H1)
- PLXNA4 (plexin A4)
- PLXNB1 (plexin B1)
- PREX2 (phosphatidylinositol-3,4,5-trisphosphate dependent Rac exchange factor 2)
- PROCR (protein C receptor)
- RBFOX2 (RNA binding fox-1 homolog 2)
- RHOJ (ras homolog family member J)
- ROBO3 (roundabout guidance receptor 3)
- SEMA3D (semaphorin 3D)
- SEMA7A (semaphorin 7A (JohnMiltonHagen blood group))
- SORCS2 (sortilin related VPS10 domain containing receptor 2)
- STARD9 (StAR related lipid transfer domain containing 9)
- TGM2 (transglutaminase 2)
- VASH2 (vasohibin 2)
